Set: PMC3371315-NIHMS350140-supplement-11.xls-MCF7-T47D-SK-453 Up SK-453 xls-Supplementary Table 4 ER-negative FOXA1 Signature Genes Increased Only In MB-453 And SKBR3 Cells With Knockdown Of FOXA1
Species: Homo sapiens
Database: Enrichr library Rummagene signatures
Study: PMC3371315
Set type: gene sets mined from supplementary tables of open-access papers
Resource: https://rummagene.com/

Labelled up (146):
- AAMDC (adipogenesis associated Mth938 domain containing)
- ABAT (4-aminobutyrate aminotransferase)
- ABCC12 (ATP binding cassette subfamily C member 12)
- ACOT1 (acyl-CoA thioesterase 1)
- ACOT2 (acyl-CoA thioesterase 2)
- ADAMTSL1 (ADAMTS like 1)
- AKR1B1 (aldo-keto reductase family 1 member B)
- ALG6 (ALG6 alpha-1,3-glucosyltransferase)
- ANKRD12 (ankyrin repeat domain 12)
- ANKRD29 (ankyrin repeat domain 29)
- APOC2 (apolipoprotein C2)
- ARHGAP20 (Rho GTPase activating protein 20)
- ARRDC3 (arrestin domain containing 3)
- ASB13 (ankyrin repeat and SOCS box containing 13)
- ATG4C (autophagy related 4C cysteine peptidase)
- ATP1B1 (ATPase Na+/K+ transporting subunit beta 1)
- ATP2A2 (ATPase sarcoplasmic/endoplasmic reticulum Ca2+ transporting 2)
- ATP6V1G2 (ATPase H+ transporting V1 subunit G2)
- ATP8B3 (ATPase phospholipid transporting 8B3)
- ATPAF2 (ATP synthase mitochondrial F1 complex assembly factor 2)
- BCL6 (BCL6 transcription repressor)
- BET1 (Bet1 golgi vesicular membrane trafficking protein)
- CD200 (CD200 molecule)
- CDK5R2 (cyclin dependent kinase 5 regulatory subunit 2)
- CDKN1C (cyclin dependent kinase inhibitor 1C)
- CEP44 (centrosomal protein 44)
- CLDN8 (claudin 8)
- COL5A2 (collagen type V alpha 2 chain)
- CRB1 (crumbs cell polarity complex component 1)
- CRIP2 (cysteine rich protein 2)
- CTDSPL2 (CTD small phosphatase like 2)
- CYP2R1 (cytochrome P450 family 2 subfamily R member 1)
- DHFR (dihydrofolate reductase)
- DHFR2 (dihydrofolate reductase 2)
- DHTKD1 (dehydrogenase E1 and transketolase domain containing 1)
- DYNLT1 (dynein light chain Tctex-type 1)
- EDDM3A (epididymal protein 3A)
- EDDM3B (epididymal protein 3B)
- EFS (embryonal Fyn-associated substrate)
- ERAP1 (endoplasmic reticulum aminopeptidase 1)
- EXOSC6 (exosome component 6)
- FOLR2 (folate receptor beta)
- FOLR3 (folate receptor gamma)
- GAPT (GRB2 binding adaptor protein, transmembrane)
- GGT1 (gamma-glutamyltransferase 1)
- GGT2P (gamma-glutamyltransferase 2, pseudogene)
- GGT3P (gamma-glutamyltransferase 3 pseudogene)
- GGTLC1 (gamma-glutamyltransferase light chain 1)
- GGTLC2 (gamma-glutamyltransferase light chain 2)
- GGTLC3 (gamma-glutamyltransferase light chain family member 3)
- GPHN (gephyrin)
- HACD2 (3-hydroxyacyl-CoA dehydratase 2)
- HAUS6 (HAUS augmin like complex subunit 6)
- HESX1 (HESX homeobox 1)
- IKZF4 (IKAROS family zinc finger 4)
- IMPA2 (inositol monophosphatase 2)
- IRF2BP2 (interferon regulatory factor 2 binding protein 2)
- ITGB2 (integrin subunit beta 2)
- ITGB3BP (integrin subunit beta 3 binding protein)
- IVNS1ABP (influenza virus NS1A binding protein)
- JAKMIP1 (janus kinase and microtubule interacting protein 1)
- KLF11 (KLF transcription factor 11)
- KLF6 (KLF transcription factor 6)
- KLHDC7B (kelch domain containing 7B)
- KLHL29 (kelch like family member 29)
- KRT9 (keratin 9)
- LIN7B (lin-7 cell polarity scaffold B)
- LMBRD1 (LMBR1 domain containing 1)
- LRRC75B (leucine rich repeat containing 75B)
- MECOM (MDS1 and EVI1 complex locus)
- MPIG6B (megakaryocyte and platelet inhibitory receptor G6b)
- MRRF (mitochondrial ribosome recycling factor)
- MS4A1 (membrane spanning 4-domains A1)
- MSANTD4 (Myb/SANT DNA binding domain containing 4 with coiled-coils)
- MTERF1 (mitochondrial transcription termination factor 1)
- MTHFS (methenyltetrahydrofolate synthetase)
- MTMR4 (myotubularin related protein 4)
- MUC20 (mucin 20, cell surface associated)
- MYLK (myosin light chain kinase)
- NDUFB3 (NADH:ubiquinone oxidoreductase subunit B3)
- NECAB1 (N-terminal EF-hand calcium binding protein 1)
- NRIP1 (nuclear receptor interacting protein 1)
- NUDT12 (nudix hydrolase 12)
- NUDT21 (nudix hydrolase 21)
- NUP153 (nucleoporin 153)
- NUP43 (nucleoporin 43)
- NUP58 (nucleoporin 58)
- OAZ3 (ornithine decarboxylase antizyme 3)
- P4HA2 (prolyl 4-hydroxylase subunit alpha 2)
- PDCD5 (programmed cell death 5)
- PDZK1IP1 (PDZK1 interacting protein 1)
- PEAK1 (pseudopodium enriched atypical kinase 1)
- PIERCE2 (piercer of microtubule wall 2)
- PLAAT5 (phospholipase A and acyltransferase 5)
- PM20D2 (peptidase M20 domain containing 2)
- PON3 (paraoxonase 3)
- PPP1R18 (protein phosphatase 1 regulatory subunit 18)
- PRKAA1 (protein kinase AMP-activated catalytic subunit alpha 1)
- PRKCE (protein kinase C epsilon)
- PSORS1C2 (psoriasis susceptibility 1 candidate 2)
- PXMP2 (peroxisomal membrane protein 2)
- PYROXD1 (pyridine nucleotide-disulphide oxidoreductase domain 1)
- RCCD1 (RCC1 domain containing 1)
- RCOR3 (REST corepressor 3)
- RETREG1 (reticulophagy regulator 1)
- RGS5 (regulator of G protein signaling 5)
- RIDA (reactive intermediate imine deaminase A)
- RINT1 (RAD50 interactor 1)
- RNF141 (ring finger protein 141)
- RPL15 (ribosomal protein L15)
- RPL38 (ribosomal protein L38)
- S100A2 (S100 calcium binding protein A2)
- SCCPDH (saccharopine dehydrogenase (putative))
- SCGB2A1 (secretoglobin family 2A member 1)
- SCGB2A2 (secretoglobin family 2A member 2)
- SDK2 (sidekick cell adhesion molecule 2)
- SDR16C5 (short chain dehydrogenase/reductase family 16C member 5)
- SP3 (Sp3 transcription factor)
- SPIN4 (spindlin family member 4)
- SRCIN1 (SRC kinase signaling inhibitor 1)
- SRP9 (signal recognition particle 9)
- STMN3 (stathmin 3)
- STMP1 (short transmembrane mitochondrial protein 1)
- STOX2 (storkhead box 2)
- SYT15 (synaptotagmin 15)
- SYT15B (synaptotagmin 15B)
- TACR1 (tachykinin receptor 1)
- TCTN1 (tectonic family member 1)
- TLR5 (toll like receptor 5)
- TMA16 (translation machinery associated 16 homolog)
- TMED5 (transmembrane p24 trafficking protein 5)
- TMEM121B (transmembrane protein 121B)
- TMEM209 (transmembrane protein 209)
- TOX2 (TOX high mobility group box family member 2)
- TRIM29 (tripartite motif containing 29)
- TRIM47 (tripartite motif containing 47)
- TRIQK (triple QxxK/R motif containing)
- TTC21B (tetratricopeptide repeat domain 21B)
- ULK2 (unc-51 like autophagy activating kinase 2)
- UMPS (uridine monophosphate synthetase)
- USP34 (ubiquitin specific peptidase 34)
- USP48 (ubiquitin specific peptidase 48)
- USP54 (ubiquitin specific peptidase 54)
- XPNPEP3 (X-prolyl aminopeptidase 3)
- ZC3H6 (zinc finger CCCH-type containing 6)
- ZNF136 (zinc finger protein 136)
